cell cycle progression in G1 phase: increased duration
Saccharomyces cerevisiae S288C, Saccharomyces Genome Database phenotype annotations

Progression of cells through the G1 or first gap phase of the mitotic cell cycle, the interval between the completion of mitosis and the beginning of DNA synthesis.

Genes whose perturbation gives this phenotype (168):
- ACL4: null, homozygous diploid, systematic mutation set, percentage of G1 cells greater than two standard deviations (41.57%) above wild type when assayed by PMID:22438835
- ADK1: null, homozygous diploid, systematic mutation set, percentage of G1 cells greater than two standard deviations (41.57%) above wild type when assayed by PMID:22438835
- ATP15: null, homozygous diploid, systematic mutation set, percentage of G1 cells greater than two standard deviations (41.57%) above wild type when assayed by PMID:22438835
- BCS1 (bifunctional AAA family ATPase chaperone/translocase BCS1): null, homozygous diploid, systematic mutation set, percentage of G1 cells greater than two standard deviations (41.57%) above wild type when assayed by PMID:22438835
- BIL2: null, homozygous diploid, systematic mutation set, percentage of G1 cells greater than two standard deviations (41.57%) above wild type when assayed by PMID:22438835
- BOP2: null, homozygous diploid, systematic mutation set, percentage of G1 cells greater than two standard deviations (41.57%) above wild type when assayed by PMID:22438835
- BUD16: null, classical genetics PMID:17696614
- BUD19 (Dubious open reading frame; unlikely to encode a functional protein, based on available experimental and comparative sequence data; not conserved in closely related Saccharomyces species; 88% of ORF overlaps the verified gene RPL39; diploid mutant displays a weak budding pattern phenotype in a systematic assay): null, homozygous diploid, systematic mutation set, percentage of G1 cells greater than two standard deviations (41.57%) above wild type when assayed by PMID:22438835
- BUD21: null, homozygous diploid, systematic mutation set, percentage of G1 cells greater than two standard deviations (41.57%) above wild type when assayed by PMID:22438835
- BUD22: null, homozygous diploid, systematic mutation set, percentage of G1 cells greater than two standard deviations (41.57%) above wild type when assayed by PMID:22438835
- BUD26: null, homozygous diploid, systematic mutation set, percentage of G1 cells greater than two standard deviations (41.57%) above wild type when assayed by PMID:22438835
- BUD28: null, homozygous diploid, systematic mutation set, percentage of G1 cells greater than two standard deviations (41.57%) above wild type when assayed by PMID:22438835
- BUD31: null, homozygous diploid, systematic mutation set, percentage of G1 cells greater than two standard deviations (41.57%) above wild type when assayed by PMID:22438835
- CAT5: null, homozygous diploid, systematic mutation set, percentage of G1 cells greater than two standard deviations (41.57%) above wild type when assayed by PMID:22438835
- CBC2: null, homozygous diploid, systematic mutation set, percentage of G1 cells greater than two standard deviations (41.57%) above wild type when assayed by PMID:22438835
- CBP4: null, homozygous diploid, systematic mutation set, percentage of G1 cells greater than two standard deviations (41.57%) above wild type when assayed by PMID:22438835
- CBS1 (Cbs1p): null, homozygous diploid, systematic mutation set, percentage of G1 cells greater than two standard deviations (41.57%) above wild type when assayed by PMID:22438835; null, homozygous diploid, increase in the length of G1 phase in mother and/or daughter cells; overall increase in total cell c PMID:23234503
- CDC33: conditional, classical genetics, permissive temperature (25°C), G1 lasted 2h, twice as long as wild-type PMID:3062383
- CGI121: null, homozygous diploid, systematic mutation set, percentage of G1 cells greater than two standard deviations (41.57%) above wild type when assayed by PMID:22438835
- CLN3 (cyclin CLN3): null, classical genetics PMID:2907481; null, classical genetics, increased fraction of unbudded, G1 phase cells PMID:3062366
- CMR3: null, homozygous diploid, systematic mutation set, percentage of G1 cells greater than two standard deviations (41.57%) above wild type when assayed by PMID:22438835
- COQ5: null, homozygous diploid, systematic mutation set, percentage of G1 cells greater than two standard deviations (41.57%) above wild type when assayed by PMID:22438835
- COX23: null, homozygous diploid, systematic mutation set, percentage of G1 cells greater than two standard deviations (41.57%) above wild type when assayed by PMID:22438835
- CTF18: null, homozygous diploid, systematic mutation set, percentage of G1 cells greater than two standard deviations (41.57%) above wild type when assayed by PMID:22438835
- CYS4: null, homozygous diploid, systematic mutation set, percentage of G1 cells greater than two standard deviations (41.57%) above wild type when assayed by PMID:22438835
- DHH1: null, homozygous diploid, systematic mutation set, percentage of G1 cells greater than two standard deviations (41.57%) above wild type when assayed by PMID:22438835
- DMO2: null, homozygous diploid, systematic mutation set, percentage of G1 cells greater than two standard deviations (41.57%) above wild type when assayed by PMID:22438835
- EMI1: null, homozygous diploid, systematic mutation set, percentage of G1 cells greater than two standard deviations (41.57%) above wild type when assayed by PMID:22438835
- ETR1: null, homozygous diploid, systematic mutation set, percentage of G1 cells greater than two standard deviations (41.57%) above wild type when assayed by PMID:22438835
- FUN12: null, homozygous diploid, systematic mutation set, percentage of G1 cells greater than two standard deviations (41.57%) above wild type when assayed by PMID:22438835
- FYV1: null, homozygous diploid, systematic mutation set, percentage of G1 cells greater than two standard deviations (41.57%) above wild type when assayed by PMID:22438835
- FYV12: null, homozygous diploid, systematic mutation set, percentage of G1 cells greater than two standard deviations (41.57%) above wild type when assayed by PMID:22438835
- FYV5: null, homozygous diploid, systematic mutation set, percentage of G1 cells greater than two standard deviations (41.57%) above wild type when assayed by PMID:22438835
- FYV7: null, homozygous diploid, systematic mutation set, percentage of G1 cells greater than two standard deviations (41.57%) above wild type when assayed by PMID:22438835
- FZO1: null, homozygous diploid, systematic mutation set, percentage of G1 cells greater than two standard deviations (41.57%) above wild type when assayed by PMID:22438835
- HIT1: null, homozygous diploid, systematic mutation set, percentage of G1 cells greater than two standard deviations (41.57%) above wild type when assayed by PMID:22438835
- HMO1: null, homozygous diploid, systematic mutation set, percentage of G1 cells greater than two standard deviations (41.57%) above wild type when assayed by PMID:22438835
- HTD2: null, homozygous diploid, systematic mutation set, percentage of G1 cells greater than two standard deviations (41.57%) above wild type when assayed by PMID:22438835
- IDH2: null, homozygous diploid, systematic mutation set, percentage of G1 cells greater than two standard deviations (41.57%) above wild type when assayed by PMID:22438835
- KAP120: null, homozygous diploid, systematic mutation set, percentage of G1 cells greater than two standard deviations (41.57%) above wild type when assayed by PMID:22438835
- LOA1: null, homozygous diploid, systematic mutation set, percentage of G1 cells greater than two standard deviations (41.57%) above wild type when assayed by PMID:22438835
- LOC1: null, homozygous diploid, systematic mutation set, percentage of G1 cells greater than two standard deviations (41.57%) above wild type when assayed by PMID:22438835
- LSM6: null, homozygous diploid, systematic mutation set, percentage of G1 cells greater than two standard deviations (41.57%) above wild type when assayed by PMID:22438835
- MAL11: null, homozygous diploid, systematic mutation set, percentage of G1 cells greater than two standard deviations (41.57%) above wild type when assayed by PMID:22438835
- MDM31: null, homozygous diploid, systematic mutation set, percentage of G1 cells greater than two standard deviations (41.57%) above wild type when assayed by PMID:22438835
- MEF2: null, homozygous diploid, systematic mutation set, percentage of G1 cells greater than two standard deviations (41.57%) above wild type when assayed by PMID:22438835
- MIS1 (trifunctional formate-tetrahydrofolate ligase/methenyltetrahydrofolate cyclohydrolase/methylenetetrahydrofolate dehydrogenase MIS1): null, homozygous diploid, systematic mutation set, percentage of G1 cells greater than two standard deviations (41.57%) above wild type when assayed by PMID:22438835
- MLH2: null, homozygous diploid, systematic mutation set, percentage of G1 cells greater than two standard deviations (41.57%) above wild type when assayed by PMID:22438835
- MRPL49: null, homozygous diploid, increase in the length of G1 phase in mother and/or daughter cells; overall increase in total cell c PMID:23234503
- MRPS35: null, homozygous diploid, systematic mutation set, percentage of G1 cells greater than two standard deviations (41.57%) above wild type when assayed by PMID:22438835
- MRT4: null, homozygous diploid, systematic mutation set, percentage of G1 cells greater than two standard deviations (41.57%) above wild type when assayed by PMID:22438835
- MTC4 (Mtc4p): null, homozygous diploid, systematic mutation set, percentage of G1 cells greater than two standard deviations (41.57%) above wild type when assayed by PMID:22438835
- MTQ2: null, homozygous diploid, systematic mutation set, percentage of G1 cells greater than two standard deviations (41.57%) above wild type when assayed by PMID:22438835
- NAT3: null, homozygous diploid, systematic mutation set, percentage of G1 cells greater than two standard deviations (41.57%) above wild type when assayed by PMID:22438835
- NEW1: null, homozygous diploid, systematic mutation set, percentage of G1 cells greater than two standard deviations (41.57%) above wild type when assayed by PMID:22438835
- NIP100: null, homozygous diploid, systematic mutation set, percentage of G1 cells greater than two standard deviations (41.57%) above wild type when assayed by PMID:22438835
- NSR1: null, homozygous diploid, systematic mutation set, percentage of G1 cells greater than two standard deviations (41.57%) above wild type when assayed by PMID:22438835
- OAR1: null, homozygous diploid, systematic mutation set, percentage of G1 cells greater than two standard deviations (41.57%) above wild type when assayed by PMID:22438835
- PAU8: null, homozygous diploid, systematic mutation set, percentage of G1 cells greater than two standard deviations (41.57%) above wild type when assayed by PMID:22438835
- PET8: null, homozygous diploid, systematic mutation set, percentage of G1 cells greater than two standard deviations (41.57%) above wild type when assayed by PMID:22438835
- PHO85: null, classical genetics, 300 Gy ionizing radiation, irradiated cells display a prolonged G1 phase, indicating a DNA damage G1 checkpoint defect PMID:16964260
- PML1: null, homozygous diploid, systematic mutation set, percentage of G1 cells greater than two standard deviations (41.57%) above wild type when assayed by PMID:22438835
- PRS3 (ribose phosphate diphosphokinase subunit PRS3): null, homozygous diploid, systematic mutation set, percentage of G1 cells greater than two standard deviations (41.57%) above wild type when assayed by PMID:22438835
- PUF4: null, homozygous diploid, systematic mutation set, percentage of G1 cells greater than two standard deviations (41.57%) above wild type when assayed by PMID:22438835
- QCR2: null, homozygous diploid, systematic mutation set, percentage of G1 cells greater than two standard deviations (41.57%) above wild type when assayed by PMID:22438835
- QCR9: null, homozygous diploid, systematic mutation set, percentage of G1 cells greater than two standard deviations (41.57%) above wild type when assayed by PMID:22438835
- RED1: null, homozygous diploid, systematic mutation set, percentage of G1 cells greater than two standard deviations (41.57%) above wild type when assayed by PMID:22438835
- REI1: null, homozygous diploid, systematic mutation set, percentage of G1 cells greater than two standard deviations (41.57%) above wild type when assayed by PMID:22438835
- RIM1: null, homozygous diploid, systematic mutation set, percentage of G1 cells greater than two standard deviations (41.57%) above wild type when assayed by PMID:22438835
- RIM9 (Rim9p): null, homozygous diploid, systematic mutation set, percentage of G1 cells greater than two standard deviations (41.57%) above wild type when assayed by PMID:22438835
- RIP1: null, homozygous diploid, systematic mutation set, percentage of G1 cells greater than two standard deviations (41.57%) above wild type when assayed by PMID:22438835
- RMR1 (Rmr1p): null, homozygous diploid, systematic mutation set, percentage of G1 cells greater than two standard deviations (41.57%) above wild type when assayed by PMID:22438835
- RNH70: null, homozygous diploid, systematic mutation set, percentage of G1 cells greater than two standard deviations (41.57%) above wild type when assayed by PMID:22438835
- ROM2: null, homozygous diploid, increase in the length of G1 phase in mother and/or daughter cells; overall increase in total cell c PMID:23234503
- RPA49: null, homozygous diploid, systematic mutation set, percentage of G1 cells greater than two standard deviations (41.57%) above wild type when assayed by PMID:22438835
- RPL12A: null, homozygous diploid, systematic mutation set, percentage of G1 cells greater than two standard deviations (41.57%) above wild type when assayed by PMID:22438835
- RPL12B (60S ribosomal protein uL11 RPL12B): null, homozygous diploid, systematic mutation set, percentage of G1 cells greater than two standard deviations (41.57%) above wild type when assayed by PMID:22438835
- RPL16B: null, heterozygous diploid, increase in the length of G1 phase in mother and daughter cells; overall increase in total cell cycl PMID:23234503
- RPL1B: null, homozygous diploid, systematic mutation set, percentage of G1 cells greater than two standard deviations (41.57%) above wild type when assayed by PMID:22438835
- RPL20B: null, homozygous diploid, systematic mutation set, percentage of G1 cells greater than two standard deviations (41.57%) above wild type when assayed by PMID:22438835
- RPL22A (60S ribosomal protein eL22 RPL22A): null, homozygous diploid, systematic mutation set, percentage of G1 cells greater than two standard deviations (41.57%) above wild type when assayed by PMID:22438835
- RPL27A: null, homozygous diploid, systematic mutation set, percentage of G1 cells greater than two standard deviations (41.57%) above wild type when assayed by PMID:22438835
- RPL36B: null, homozygous diploid, increase in the length of G1 phase in mother and/or daughter cells; overall increase in total cell c PMID:23234503
- RPL39: null, homozygous diploid, systematic mutation set, percentage of G1 cells greater than two standard deviations (41.57%) above wild type when assayed by PMID:22438835
- RPL42A: null, homozygous diploid, increase in the length of G1 phase in mother and/or daughter cells; overall increase in total cell c PMID:23234503
- RPL7A: null, homozygous diploid, systematic mutation set, percentage of G1 cells greater than two standard deviations (41.57%) above wild type when assayed by PMID:22438835
- RPL8A: null, homozygous diploid, systematic mutation set, percentage of G1 cells greater than two standard deviations (41.57%) above wild type when assayed by PMID:22438835
- RPL8B: null, homozygous diploid, systematic mutation set, percentage of G1 cells greater than two standard deviations (41.57%) above wild type when assayed by PMID:22438835
- RPS0A (40S ribosomal protein uS2 RPS0A): null, homozygous diploid, systematic mutation set, percentage of G1 cells greater than two standard deviations (41.57%) above wild type when assayed by PMID:22438835
- RPS0B: null, homozygous diploid, systematic mutation set, percentage of G1 cells greater than two standard deviations (41.57%) above wild type when assayed by PMID:22438835
- RPS10A: null, homozygous diploid, systematic mutation set, percentage of G1 cells greater than two standard deviations (41.57%) above wild type when assayed by PMID:22438835
- RPS10B: null, homozygous diploid, systematic mutation set, percentage of G1 cells greater than two standard deviations (41.57%) above wild type when assayed by PMID:22438835
- RPS11B: null, homozygous diploid, systematic mutation set, percentage of G1 cells greater than two standard deviations (41.57%) above wild type when assayed by PMID:22438835
- RPS14A: null, homozygous diploid, systematic mutation set, percentage of G1 cells greater than two standard deviations (41.57%) above wild type when assayed by PMID:22438835
- RPS16B: null, homozygous diploid, systematic mutation set, percentage of G1 cells greater than two standard deviations (41.57%) above wild type when assayed by PMID:22438835
- RPS17A (40S ribosomal protein eS17 RPS17A): null, homozygous diploid, systematic mutation set, percentage of G1 cells greater than two standard deviations (41.57%) above wild type when assayed by PMID:22438835
- RPS18A: null, homozygous diploid, systematic mutation set, percentage of G1 cells greater than two standard deviations (41.57%) above wild type when assayed by PMID:22438835
- RPS18B: null, homozygous diploid, systematic mutation set, percentage of G1 cells greater than two standard deviations (41.57%) above wild type when assayed by PMID:22438835
- RPS1B: null, homozygous diploid, systematic mutation set, percentage of G1 cells greater than two standard deviations (41.57%) above wild type when assayed by PMID:22438835
- RPS21B: null, homozygous diploid, systematic mutation set, percentage of G1 cells greater than two standard deviations (41.57%) above wild type when assayed by PMID:22438835
- RPS23A: null, homozygous diploid, systematic mutation set, percentage of G1 cells greater than two standard deviations (41.57%) above wild type when assayed by PMID:22438835
- RPS23B: null, homozygous diploid, systematic mutation set, percentage of G1 cells greater than two standard deviations (41.57%) above wild type when assayed by PMID:22438835
- RPS24A: null, homozygous diploid, systematic mutation set, percentage of G1 cells greater than two standard deviations (41.57%) above wild type when assayed by PMID:22438835
- RPS25A: null, homozygous diploid, systematic mutation set, percentage of G1 cells greater than two standard deviations (41.57%) above wild type when assayed by PMID:22438835
- RPS27B: null, homozygous diploid, systematic mutation set, percentage of G1 cells greater than two standard deviations (41.57%) above wild type when assayed by PMID:22438835
- RPS28B: null, homozygous diploid, systematic mutation set, percentage of G1 cells greater than two standard deviations (41.57%) above wild type when assayed by PMID:22438835
- RPS29A: null, homozygous diploid, systematic mutation set, percentage of G1 cells greater than two standard deviations (41.57%) above wild type when assayed by PMID:22438835
- RPS4A: null, homozygous diploid, systematic mutation set, percentage of G1 cells greater than two standard deviations (41.57%) above wild type when assayed by PMID:22438835
- RPS6A: null, homozygous diploid, systematic mutation set, percentage of G1 cells greater than two standard deviations (41.57%) above wild type when assayed by PMID:22438835
- RPS6B: null, homozygous diploid, systematic mutation set, percentage of G1 cells greater than two standard deviations (41.57%) above wild type when assayed by PMID:22438835
- RPS7A: null, homozygous diploid, systematic mutation set, percentage of G1 cells greater than two standard deviations (41.57%) above wild type when assayed by PMID:22438835
- RPS9B: null, homozygous diploid, systematic mutation set, percentage of G1 cells greater than two standard deviations (41.57%) above wild type when assayed by PMID:22438835
- RRF1: null, homozygous diploid, systematic mutation set, percentage of G1 cells greater than two standard deviations (41.57%) above wild type when assayed by PMID:22438835
- RRP8 (25S rRNA (adenine645-N1)-methyltransferase): null, homozygous diploid, systematic mutation set, percentage of G1 cells greater than two standard deviations (41.57%) above wild type when assayed by PMID:22438835
- RSA1: null, homozygous diploid, systematic mutation set, percentage of G1 cells greater than two standard deviations (41.57%) above wild type when assayed by PMID:22438835
- RSC1: null, homozygous diploid, systematic mutation set, percentage of G1 cells greater than two standard deviations (41.57%) above wild type when assayed by PMID:22438835
- SAM37: null, homozygous diploid, systematic mutation set, percentage of G1 cells greater than two standard deviations (41.57%) above wild type when assayed by PMID:22438835
- SFP1: null, homozygous diploid, systematic mutation set, percentage of G1 cells greater than two standard deviations (41.57%) above wild type when assayed by PMID:22438835
- SHY1: null, homozygous diploid, systematic mutation set, percentage of G1 cells greater than two standard deviations (41.57%) above wild type when assayed by PMID:22438835
- SKY1: null, homozygous diploid, systematic mutation set, percentage of G1 cells greater than two standard deviations (41.57%) above wild type when assayed by PMID:22438835
- SLM6: null, homozygous diploid, systematic mutation set, percentage of G1 cells greater than two standard deviations (41.57%) above wild type when assayed by PMID:22438835
- SMF3: null, homozygous diploid, systematic mutation set, percentage of G1 cells greater than two standard deviations (41.57%) above wild type when assayed by PMID:22438835
- SNF6: null, homozygous diploid, systematic mutation set, percentage of G1 cells greater than two standard deviations (41.57%) above wild type when assayed by PMID:22438835
- SPR3: null, homozygous diploid, systematic mutation set, percentage of G1 cells greater than two standard deviations (41.57%) above wild type when assayed by PMID:22438835
- SSZ1: null, homozygous diploid, systematic mutation set, percentage of G1 cells greater than two standard deviations (41.57%) above wild type when assayed by PMID:22438835
- STP1: null, homozygous diploid, systematic mutation set, percentage of G1 cells greater than two standard deviations (41.57%) above wild type when assayed by PMID:22438835
- SWI6: null, classical genetics PMID:21147769
- TAF14: null, homozygous diploid, systematic mutation set, percentage of G1 cells greater than two standard deviations (41.57%) above wild type when assayed by PMID:22438835
- TAT1: null, homozygous diploid, systematic mutation set, percentage of G1 cells greater than two standard deviations (41.57%) above wild type when assayed by PMID:22438835
- TGS1: null, homozygous diploid, systematic mutation set, percentage of G1 cells greater than two standard deviations (41.57%) above wild type when assayed by PMID:22438835
- TMA23: null, homozygous diploid, systematic mutation set, percentage of G1 cells greater than two standard deviations (41.57%) above wild type when assayed by PMID:22438835
- TPN1: null, classical genetics PMID:17696614
- TSA2: null, classical genetics PMID:10681558
- TUS1: null, homozygous diploid, systematic mutation set, percentage of G1 cells greater than two standard deviations (41.57%) above wild type when assayed by PMID:22438835
- UAF30: null, homozygous diploid, systematic mutation set, percentage of G1 cells greater than two standard deviations (41.57%) above wild type when assayed by PMID:22438835
- UBP15: null, homozygous diploid, systematic mutation set, percentage of G1 cells greater than two standard deviations (41.57%) above wild type when assayed by PMID:22438835
- VAC8: null, homozygous diploid, systematic mutation set, percentage of G1 cells greater than two standard deviations (41.57%) above wild type when assayed by PMID:22438835
- VID22: null, homozygous diploid, systematic mutation set, percentage of G1 cells greater than two standard deviations (41.57%) above wild type when assayed by PMID:22438835
- VID24 (glucose-induced degradation complex subunit VID24): null, homozygous diploid, systematic mutation set, percentage of G1 cells greater than two standard deviations (41.57%) above wild type when assayed by PMID:22438835
- VMA10: null, homozygous diploid, systematic mutation set, percentage of G1 cells greater than two standard deviations (41.57%) above wild type when assayed by PMID:22438835
- VMA11: null, homozygous diploid, systematic mutation set, percentage of G1 cells greater than two standard deviations (41.57%) above wild type when assayed by PMID:22438835
- VMA13: null, homozygous diploid, systematic mutation set, percentage of G1 cells greater than two standard deviations (41.57%) above wild type when assayed by PMID:22438835
- VMA22: null, homozygous diploid, systematic mutation set, percentage of G1 cells greater than two standard deviations (41.57%) above wild type when assayed by PMID:22438835
- VMA3: null, homozygous diploid, systematic mutation set, percentage of G1 cells greater than two standard deviations (41.57%) above wild type when assayed by PMID:22438835
- VMA4: null, homozygous diploid, systematic mutation set, percentage of G1 cells greater than two standard deviations (41.57%) above wild type when assayed by PMID:22438835
- VMA6: null, homozygous diploid, systematic mutation set, percentage of G1 cells greater than two standard deviations (41.57%) above wild type when assayed by PMID:22438835
- VTC1: null, homozygous diploid, systematic mutation set, percentage of G1 cells greater than two standard deviations (41.57%) above wild type when assayed by PMID:22438835
- WHI3: unspecified, classical genetics, prolonged G1 phase due to alteration in the inhibitory phosphorylation site PMID:23471970
- WHI5: overexpression, classical genetics, mutant daughter cells with two copies of whi5-12Ala (Whi5-ΔCdk1), introduced to compensate for reduc PMID:38749424; unspecified, classical genetics, mutant daughter cells spend longer in the G1 phase of the cell cycle, and grow more compared to wt c PMID:38749424
- XBP1 (Xbp1p): overexpression, classical genetics, YEP raffinose galactose PMID:9343412
- YDL068W: null, homozygous diploid, systematic mutation set, percentage of G1 cells greater than two standard deviations (41.57%) above wild type when assayed by PMID:22438835
- YDR433W: null, homozygous diploid, systematic mutation set, percentage of G1 cells greater than two standard deviations (41.57%) above wild type when assayed by PMID:22438835
- YEL045C: null, homozygous diploid, systematic mutation set, percentage of G1 cells greater than two standard deviations (41.57%) above wild type when assayed by PMID:22438835
- YGL218W: null, homozygous diploid, systematic mutation set, percentage of G1 cells greater than two standard deviations (41.57%) above wild type when assayed by PMID:22438835
- YGR160W: null, homozygous diploid, systematic mutation set, percentage of G1 cells greater than two standard deviations (41.57%) above wild type when assayed by PMID:22438835
- YHL005C: null, homozygous diploid, systematic mutation set, percentage of G1 cells greater than two standard deviations (41.57%) above wild type when assayed by PMID:22438835
- YJR114W: null, homozygous diploid, increase in the length of G1 phase in mother and/or daughter cells; overall increase in total cell c PMID:23234503
- YJR142W (uncharacterized protein): null, homozygous diploid, systematic mutation set, percentage of G1 cells greater than two standard deviations (41.57%) above wild type when assayed by PMID:22438835
- YKL118W: null, homozygous diploid, systematic mutation set, percentage of G1 cells greater than two standard deviations (41.57%) above wild type when assayed by PMID:22438835
- YLR030W (uncharacterized protein): null, homozygous diploid, systematic mutation set, percentage of G1 cells greater than two standard deviations (41.57%) above wild type when assayed by PMID:22438835
- YLR031W: null, homozygous diploid, systematic mutation set, percentage of G1 cells greater than two standard deviations (41.57%) above wild type when assayed by PMID:22438835
- YML131W (uncharacterized protein): null, homozygous diploid, systematic mutation set, percentage of G1 cells greater than two standard deviations (41.57%) above wild type when assayed by PMID:22438835
- YMR086C-A: null, homozygous diploid, systematic mutation set, percentage of G1 cells greater than two standard deviations (41.57%) above wild type when assayed by PMID:22438835
- YOR199W: null, homozygous diploid, systematic mutation set, percentage of G1 cells greater than two standard deviations (41.57%) above wild type when assayed by PMID:22438835
- YOR309C: null, homozygous diploid, systematic mutation set, percentage of G1 cells greater than two standard deviations (41.57%) above wild type when assayed by PMID:22438835
- YTA7: null, homozygous diploid, systematic mutation set, percentage of G1 cells greater than two standard deviations (41.57%) above wild type when assayed by PMID:22438835
- YVH1: null, homozygous diploid, systematic mutation set, percentage of G1 cells greater than two standard deviations (41.57%) above wild type when assayed by PMID:22438835
- ZUO1 (zuotin): null, homozygous diploid, systematic mutation set, percentage of G1 cells greater than two standard deviations (41.57%) above wild type when assayed by PMID:22438835
